Organism: Mus musculus
Source: Enrichr library MGI Mammalian Phenotype Level 4 2024
Set type: genes associated with a phenotype
Resource: http://www.informatics.jax.org/

Genes (43):
- Selenok (selenoprotein K)
- Plcz1 (phospholipase C, zeta 1)
- Kcnj10 (potassium inwardly-rectifying channel, subfamily J, member 10)
- Scn4a (sodium channel, voltage-gated, type IV, alpha)
- Usp16 (ubiquitin specific peptidase 16)
- Uqcrq (ubiquinol-cytochrome c reductase, complex III subunit VII)
- Rest (RE1-silencing transcription factor)
- Cbx6 (chromobox 6)
- Dbn1 (drebrin 1)
- Trdmt1 (tRNA aspartic acid methyltransferase 1)
- Ckb (creatine kinase, brain)
- Otp (orthopedia homeobox)
- Chd2 (chromodomain helicase DNA binding protein 2)
- Syncrip (synaptotagmin binding, cytoplasmic RNA interacting protein)
- Fbxo25 (F-box protein 25)
- Stk26 (serine/threonine kinase 26)
- Ethe1 (ethylmalonic encephalopathy 1)
- Tardbp (TAR DNA binding protein)
- Col1a2 (collagen, type I, alpha 2)
- Tox2 (TOX high mobility group box family member 2)
- Atp6v1d (ATPase, H+ transporting, lysosomal V1 subunit D)
- Ppp3cc (protein phosphatase 3, catalytic subunit, gamma isoform)
- Jmjd6 (jumonji domain containing 6)
- Atp2a2 (ATPase, Ca++ transporting, cardiac muscle, slow twitch 2)
- Ireb2 (iron responsive element binding protein 2)
- Aopep (aminopeptidase O)
- Sdc4 (syndecan 4)
- Il18rap (interleukin 18 receptor accessory protein)
- Add1 (adducin 1)
- Duoxa2 (dual oxidase maturation factor 2)
- Rasgrp3 (RAS, guanyl releasing protein 3)
- Polr3d (polymerase (RNA) III (DNA directed) polypeptide D)
- Pink1 (PTEN induced putative kinase 1)
- Tcf25 (transcription factor 25 (basic helix-loop-helix))
- Cul4a (cullin 4A)
- Cyp27a1 (cytochrome P450, family 27, subfamily a, polypeptide 1)
- Jak1 (Janus kinase 1)
- Tut4 (terminal uridylyl transferase 4)
- Gsk3a (glycogen synthase kinase 3 alpha)
- Prkab2 (protein kinase, AMP-activated, beta 2 non-catalytic subunit)
- Atf2 (activating transcription factor 2)
- Abcc2 (ATP-binding cassette, sub-family C member 2)
- Clcn1 (chloride channel, voltage-sensitive 1)

Set: Decreased Mean Platelet Volume MP:0008935
